RPL13AP20 (ribosomal protein L13a pseudogene 20)
Homo sapiens, LncTarD

Positively regulated targets (3):
- VEGFA (vascular endothelial growth factor A): Hepatocellular carcinoma, ceRNA(miR-296), cell invasion(+);cell metastasis(+); PMID 31127654
- KCNH1 (potassium voltage-gated channel subfamily H member 1): Hepatocellular carcinoma, ceRNA(miR-296), cell invasion(+);cell metastasis(+); PMID 31127654
- EZH2 (enhancer of zeste 2 polycomb repressive complex 2 subunit): Hepatocellular carcinoma, ceRNA(miR-214), cell proliferation(+);cell migration(+);cell invasion(+); PMID 30342849
